GO term: tRNA C3-cytosine methylation
Species: Candida albicans SC5314
Database: Gene Ontology annotations
Description: The process whereby a cytosine in a tRNA is methylated at position 3 of the cytosine.
Identifier: GO:0106217
Parent terms: is a tRNA methylation
Aspect: biological process
Evidence codes: IEA electronic annotation

Genes annotated directly (1):
- ABP140 (Abp140p): acts upstream of or within, IEA
